Organism: Homo sapiens
Source: Harmonizome dataset GAD Gene-Disease Associations
Set type: disease
Association: gene-disease associations curated from genetic association studies
Measurement: genetic association by data aggregation from genome-wide association and other genetic association studies

Genes (10):
- CCL24 (C-C motif chemokine ligand 24)
- CCR3 (C-C motif chemokine receptor 3)
- CD14 (CD14 molecule)
- HLA-DRB1 (major histocompatibility complex, class II, DR beta 1)
- HLA-DRB4 (major histocompatibility complex, class II, DR beta 4)
- IL13 (interleukin 13)
- IL1A (interleukin 1 alpha)
- IL1B (interleukin 1 beta)
- IL1RN (interleukin 1 receptor antagonist)
- TAP2 (transporter 2, ATP binding cassette subfamily B member)

Gene list: rhinitis
A upper respiratory infectious disease which involves irritation and inflammation of the mucous membrane of the nose due to viruses, bacteria or irritants. The inflammation results in generation of excessive amounts of mucus leading to runny nose, as well as nasal congestion and post-nasal drip. (Human Disease Ontology, DOID_4483)
